Organism: Homo sapiens
Source: Harmonizome dataset KEA Substrates of Kinases
Set type: kinase
Association: substrate-kinase associations from low-throughput or high-throughput phosphoproteomics data
Measurement: association by data aggregation

Genes (72):
AHNAK ARHGAP35 BRAF BSN C9orf78 CARHSP1 CCNY CD44 CDK12 CDK16 CDKN1B CNOT12 CREB1 CRYAA CRYBA2 DLGAP1 DLGAP4 DNAJC5 EBAG9 EIF5B FANCA FBXW7 FOXO1 FOXO3 FOXO4
GFAP GRM5 GSK3A GSK3B H2BC14 HTT IKBKB KCNJ1 KIF23 LBR MAP3K3 MAP3K5 MAPK1 MAPK7 MAPT MARK1 MATR3 NCSTN NDRG1 NDRG2 NEDD4L NEK6 NFKBIA NOS1 NOS2
PCLO PDK2 PIKFYVE PLEC PPP1R1B PPP1R8 PRP4K RICTOR RRAD RREB1 SCN2A SLC1A3 SLC2A4 SRRM1 TBC1D4 TCF20 TNNI2 TRPV4 VASP WNK1 WNK4 ZBTB21

Gene set: SGK1
serum/glucocorticoid regulated kinase 1. This gene encodes a serine/threonine protein kinase that plays an important role in cellular stress response. This kinase activates certain potassium, sodium, and chloride channels, suggesting an involvement in the regulation of processes such as cell survival, neuronal excitability, and renal sodium excretion. High levels of expression of this gene may contribute to conditions such as hypertension and diabetic nephropathy. Several alternatively spliced transcript variants encoding different isoforms have been noted for this gene. [provided by RefSeq, Jan 2009] (NCBI Entrez Gene Database, 6446)
Link: http://www.ncbi.nlm.nih.gov/gene/6446
